NONHSAG003862
Homo sapiens, miEAA, NPInter mature

microRNAs (49):
hsa-miR-129-5p, hsa-miR-1298-5p, hsa-miR-130a-3p, hsa-miR-143-3p, hsa-miR-144-3p, hsa-miR-146a-3p, hsa-miR-151a-3p, hsa-miR-182-3p, hsa-miR-192-3p, hsa-miR-200b-5p, hsa-miR-200c-3p, hsa-miR-205-5p, hsa-miR-208a-3p, hsa-miR-208b-3p, hsa-miR-215-5p, hsa-miR-216a-3p, hsa-miR-217-5p, hsa-miR-221-3p, hsa-miR-23a-3p, hsa-miR-23b-3p, hsa-miR-23c, hsa-miR-28-3p, hsa-miR-296-3p, hsa-miR-3139, hsa-miR-320b,
hsa-miR-320c, hsa-miR-320d, hsa-miR-324-3p, hsa-miR-335-3p, hsa-miR-346, hsa-miR-34a-3p, hsa-miR-34c-5p, hsa-miR-369-3p, hsa-miR-371a-3p, hsa-miR-382-5p, hsa-miR-429, hsa-miR-4429, hsa-miR-449a, hsa-miR-449b-3p, hsa-miR-4500, hsa-miR-4770, hsa-miR-493-5p, hsa-miR-495-3p, hsa-miR-506-3p, hsa-miR-543, hsa-miR-5688, hsa-miR-6088, hsa-miR-708-3p, hsa-miR-760
